acyclovir
Homo sapiens, DSigDB

Evidence: ChEMBL activity

Targets (1):
- RECQL (RecQ like helicase): Potency 794.3 nM
